Achromatopsia 5
Homo sapiens, Rat Genome Database disease ontology annotations

Identifier: DOID:9007377
Parent terms: is a achromatopsia; is a Hereditary Eye Diseases
Evidence codes: IAGP association of genotype and phenotype

Genes annotated directly (1):
- PDE6C (phosphodiesterase 6C): IAGP from ClinVar; IAGP from ClinVar PMID:16199547
